# ZEB2 human tf ARCHS4 coexpression

Organism: Homo sapiens
Source: Enrichr library ARCHS4 TFs Coexp
Set type: genes whose expression correlates most with the named gene across public RNA-seq samples
Resource: http://amp.pharm.mssm.edu/archs4

Genes (299):
MARK3, SOD2, ENOPH1, MYCBP2, MED13L, MSL2, RFXAP, TMCC1, TRAPPC11, SHF, ATP2B1, PFN1P2, PDE4D, FBXO25, MTR, NDST2, CPEB3, SSX2B, MAP2, CCDC144A, PID1, DGKE, MYEF2, RP11-455G16.1, OLR1,
RP11-175P13.3, AP000769.1, RP1-130L23.1, DNAJB14, GJD4, SHTN1, KRT8P24, PPEF1, VPS8, DCTN3, CYRIA, VPS13C, CYP2R1, RBM27, RP4-635E18.9, AGO4, LRRC7, TMEM108, PRDM5, RRN3P1, AGTPBP1, RP11-749H20.3, AOAH, CHL1, KMT2C,
DCX, TMEM150C, DOCK8, ECT2L, PLXDC2, TIGD1, RBBP4, DDX60L, RP11-925D8.3, TTF1, JMJD1C, SMARCA2, FOSL2, ZNF326, ACMSD, ADCY10P1, DOCK10, NAP1L5, GPCPD1, PBRM1, CYBB, LYZ, TMC2, MCTP1, TLR2,
USP12, DACT1, NEMF, NR2C1, MEF2C, TBC1D3P5, TMEM127, SOS2, FAM110B, RNPC3, N4BP2L2, PMS1, FOXN3, PIK3R1, PLEK, DYNC1I2, SCFD1, WDFY3, NPIPP1, IRAK3, AGAP9, YWHAZP4, DOCK11, GRIN2B, LYST,
ARHGAP21, RUNX1T1, ZNF286B, STARD8, RP11-381E24.1, TMEM270, ENPP6, MRPL40P1, FCAR, MED26, FRY, TP53BP2, SLC8A1, DAB1, DNM3, NCOA1, RP11-460G11.2, MTURN, RPAP2, AMER2, ANKRD36, ZNF333, MPPED1, RP11-33E24.3, DAPK1,
RP11-762H8.2, CELF2, SYNE3, RP1-164F3.8, HLA-L, RP11-195B21.3, SIRT5, DOCK4, GLCCI1, ANKRD20A1, LRRC37A15P, DENND5A, NBPF20, RICTOR, SEPTIN14, ADGRL3, SEH1L, QKI, ANK2, LIPN, GABRA4, ARAP2, TBC1D7, PTPRE, MAP3K2,
KCNQ3, GPR173, AL365202.1, RUNX1, RP11-974F13.1, SATB2, ZNF79, NCKAP1L, PIANP, APC, GRID1, FAM107B, GAB2, NUDT12, TMEM78, MPEG1, CCSER1, MTF2, SECISBP2L, EPHA5, TCF4, MAGEE2, TEX35, RAPGEF2, GNG2,
MDM4, BMS1P1, CCDC38, PALS2, VPS13B, ANKRD44, MTERF1, NFIB, GSDMB, APOC1P1, RAB27A, TET2, CLK1, ARHGAP26, DOCK2, DMXL2, SSH2, MS4A7, CEP85L, DDHD1, CENPC, CD300E, MYO5A, CSGALNACT2, CTD-2301A4.3,
ATP5F1AP10, WDR47, NCAM1, PTPRD, HINT1P2, P2RX7, RPS20P15, CCDC88A, DPYD, PNMA2, MACF1, BLTP1, RP11-268I9.1, BACH1, MEGF11, PLXNA4, RP11-211A18.2, GRM5, RASSF2, NLRP3, EMILIN2, EBF4, MN1, ZFAND5, CLMP,
ZNF501, AKAP13, DLG2, ADGRE2, TMOD2, TMEM170B, CTTNBP2, GPR12, LANCL1, CFLAR, RP11-556O9.4, HELB, BTNL2, TRIM2, RAB11FIP1P1, TLR4, GOLGA2P5, RP11-211G3.2, COL6A6, GRM7, PFN1P8, FBXL20, SNX13, NTRK3, SMCHD1,
PHF20L1, AC138517.6, RP11-409K15.1, HERC1, RP11-157K17.5, AC011043.1, ISCU, NUS1, CAP2P1, LUC7L, TTC34, SYT16, NAIP, GUCY1A2, SLC22A25, RPS4XP5, RAB15, WDR26, RABGAP1, KIF21B, LIMCH1, PPP2R3A, CLEC7A, RP3-403A15.5, SYNE1,
FGF13, AHR, DICER1, SPDYE21, TREM1, UTP15, OGA, YPEL5P2, CCDC62, CEP170, FKBP4P1, USP15, EEF1A1P3, VCAN, GLRA2, SMARCE1, SYT14, GNAT2, CTSS, HYCC2, SCNN1G, ZNF91, PHB1P19, ZDHHC17
